Organism: Homo sapiens
Source: TFLink, small-scale evidence

Targets (16):
- BCL2 (BCL2 apoptosis regulator): chromatin immunoprecipitation assay, inferred by curator [GTRD, TRED]; PMID 27924024, 17202159
- BCL2L1 (BCL2 like 1): chromatin immunoprecipitation assay, inferred by curator [GTRD, ReMap, TRED]; PMID 29126285, 27924024, 17202159
- CCL21 (C-C motif chemokine ligand 21): inferred by curator [KEGG_via_DoRothEA, TRRUST]; PMID 29087512, 27899662, 20953353
- CCND2 (cyclin D2): chromatin immunoprecipitation assay, inferred by curator [GTRD, ReMap, TRRUST]; PMID 18504428, 29087512, 29126285, 27924024
- CD40LG (CD40 ligand): inferred by curator [TRED]; PMID 17202159
- CDK6 (cyclin dependent kinase 6): chromatin immunoprecipitation assay, inferred by curator [GTRD, ReMap, TRRUST]; PMID 18504428, 29087512, 29126285, 27924024
- CXCL8 (C-X-C motif chemokine ligand 8): inferred by curator [TFactS_via_DoRothea, TRED]; PMID 17202159, 22761861, 15079071
- EGFR (epidermal growth factor receptor): inferred by curator [TRED]; PMID 17202159
- HIF1A (hypoxia inducible factor 1 subunit alpha): chromatin immunoprecipitation assay, inferred by curator [GTRD, TRRUST]; PMID 19414801, 29087512, 27924024
- IFNL1 (interferon lambda 1): inferred by curator [IntAct_via_DoRothEA]; PMID 22058416, 24234451
- MYC (MYC proto-oncogene, bHLH transcription factor): chromatin immunoprecipitation assay, inferred by curator [FANTOM4_via_DoRothEA, GTRD, ReMap]; PMID 9694711, 29126285, 27924024, 20211142
- RELA (RELA proto-oncogene, NF-kB subunit): chromatin immunoprecipitation assay, inferred by curator [GTRD, ReMap, TRED]; PMID 29126285, 27924024, 17202159
- SELENOP (selenoprotein P): inferred by curator [TRRUST]; PMID 7559449, 29087512
- SELP (selectin P): inferred by curator [TRED, TRRUST]; PMID 17202159, 7559449, 29087512
- SND1 (staphylococcal nuclease and tudor domain containing 1): chromatin immunoprecipitation assay, inferred by curator [GTRD, ReMap, TRRUST]; PMID 27924024, 29087512, 29126285, 20363924
- VCAM1 (vascular cell adhesion molecule 1): chromatin immunoprecipitation assay, inferred by curator [GTRD, ReMap, TRED]; PMID 29126285, 27924024, 17202159

Transcription factor: NFKB2 (nuclear factor kappa B subunit 2)
